neoplasm of the pancreas
Homo sapiens, Harmonizome dataset GWASdb SNP-Phenotype Associations

Link: http://jjwanglab.org/gwasdb/gwasdb2/gwasdb2/go_trait/HP:0002894
Set type: phenotype
Association: gene-phenotype associations by manual GWAS curation
Measurement: genetic association by data aggregation from genome-wide association and other genetic association studies

Genes (83):
COL18A1 BACH1 PPFIBP1 TAFA5 NR5A2 DAB2 IL17F SBF2 BICD1 CLPTM1L LDLRAD4 DAPK1 PRB2 DELEC1 GRID1 RNF149 ABO LPIN2 MYO1D BCAR1 SMTN PRKN DGKH RNF43 DCP1B
CAMK4 HNF1A PVT1 GTF2H1 CTNNA2 PREX2 ERO1B BTRC WWOX ANKRD12 CDC42BPG SUGCT IMPG2 SGMS1 FAM149A SYNDIG1 RUNX2 SIM1 MGST2 ASTN2 POC1B NXPH1 L3MBTL4 EMILIN2 AVEN
KIAA1217 HNF4G ATP8B1 CHST3 CAB39L UBASH3B TP63 EML6 TGFBR2 KCNH8 FNBP1L SMOC1 LPAR1 RAC2 ZNF831 APTX TMEM213 CTIF PRKCA SMU1 ATP13A4 BORCS8 BAZ2B IGSF21 SLC67A1
NRG3 DSCAM LGR4 IQSEC1 ACSM1 WHRN KCNK10 LIN7C
